Regulation Of Pyruvate Dehydrogenase (PDH) Complex R-HSA-204174
Homo sapiens, Enrichr library Reactome 2022

Set type: genes taking part in a curated pathway
Resource: https://reactome.org/download-data

Genes (16):
PDHB, PDPR, PDHA1, DLAT, RXRA, PDK2, GSTZ1, PDHX, PDHA2, PPARD, PDP2, LDHD, PLPP6, PDPK1, PDK3, PDK4
